NDFIP1
Homo sapiens, Enrichr library BioPlex 2017

Set type: proteins that physically interact with the named protein or belong to its complex
Resource: http://bioplex.hms.harvard.edu/

Genes (24):
ARMH4 CD83 DRD2 ENTPD7 FAM8A1 GINM1 HEPACAM2 IFNGR1 IZUMO1 LRRIQ1 MANSC1 MRAP2 OPN4 PRRG3 PTGFR RUSF1 SLC1A1 SLC20A1 TGFBR2 TMEM231 TNFRSF10B TPCN2 TSPAN3 ZDHHC7
